GO term: TORC2 signaling
Species: Dictyostelium discoideum
Database: Gene Ontology annotations
Description: A series of intracellular molecular signals mediated by TORC2; TOR (rapamycin-insensitive companion of TOR) in complex with at least Rictor (regulatory-associated protein of TOR), or orthologs of, and other signaling components.
Identifier: GO:0038203
Synonyms: TORC2 signal transduction
Parent terms: is a TOR signaling
Aspect: biological process
Evidence codes: IBA biological aspect of ancestor; IDA direct assay; IEA electronic annotation

Genes annotated directly (4):
- smg1 (PIKK family protein kinase): involved in, IBA
- lst8 (WD40 repeat-containing protein): involved in, IDA PMID:16079174; IEA
- tor (FRAP subfamily protein kinase): involved in, IBA
- piaA (cytosolic regulator of adenylate cyclase): involved in, IDA PMID:16079174; IBA
